Organism: Drosophila melanogaster
Source: Alliance of Genome Resources curated wild-type expression

Genes expressed here (10):
- ham (hamlet): (embryonic stage 15, in situ reporter) PMID:28392108; (embryonic stage 17, in situ reporter) PMID:28392108; 9 more
- Dr (Drop): (larval stage, immunohistochemistry) PMID:26975248; (embryonic stage, immunohistochemistry) PMID:26975248
- ac (achaete): (embryonic stage 8, protein expression) PMID:1295739; (embryonic stage 9, RNA in situ) PMID:11071757; 1 more
- unc-4 (unc-4): (embryonic stage, immunohistochemistry) PMID:26975248
- ems (empty spiracles): (larval stage, immunohistochemistry) PMID:26975248; (embryonic stage, immunohistochemistry) PMID:26975248
- klu (klumpfuss): (embryonic stage 11, immunohistochemistry) PMID:9192868; (embryonic stage 10, immunohistochemistry) PMID:9192868
- svp (seven up): (embryonic stage 11, in situ reporter) PMID:1295739; (embryonic stage 10, in situ reporter) PMID:1295739
- stg (string): (embryonic stage 9, in situ reporter) PMID:10101114
- tup (tailup): (embryonic stage, immunohistochemistry) PMID:26975248; (larval stage, immunohistochemistry) PMID:26975248
- jumu (jumeau): (embryonic stage 9, immunohistochemistry) PMID:10887088; (embryonic stage 10, immunohistochemistry) PMID:10887088

Further genes annotated to more specific terms (3):
- dpn (deadpan)
- hkb (huckebein)
- zfh2 (Zn finger homeodomain 2)

Structure: neuroblast NB3-5
Neuroblast that delaminates at stage 1 in the interior-most row of the lateral column (Hartenstein and Campos-Ortega, 1984), and generates a diverse array of cell types including motorneurons, intersegmental interneurons, local interneurons, glial cells and sometimes a PNS sub-clone. In the embryo, one of these cells can be found in each hemisegment from S1-A10 (Birkholz et al., 2013; Urbach et al., 2016). In the larva, it resumes proliferation in all thoracic segments, and anterior (A1-A7) abdominal segments (Lacin and Truman, 2016). The neurons that develop from this neuroblast after larval hatching form postembryonic lineage 9.
Identifier: FBbt:00001375
Synonyms: dorsolateral neuroblast; lineage 9 neuroblast; lineage NB3-5 neuroblast; NB 9; neuroblast 9; neuroblast dl
Parent terms: is a stage 1 neuroblast; is a segmentally-repeated neuroblast
Child terms with annotated genes: abdominal neuroblast NB3-5 (5); thoracic neuroblast NB3-5 (1)
